mitochondrial respiratory chain complex I assembly
Bos taurus, Gene Ontology annotations

The aggregation, arrangement and bonding together of a set of components to form mitochondrial respiratory chain complex I.

Identifier: GO:0032981
Synonyms: mitochondrial complex I assembly; mitochondrial NADH dehydrogenase complex (ubiquinone) assembly
Parent terms: is a NADH dehydrogenase complex assembly; is a mitochondrial respiratory chain complex assembly
Aspect: biological process
Evidence codes: IBA biological aspect of ancestor; IEA electronic annotation; ISS sequence or structural similarity

Genes annotated directly (14):
- TIMM21 (translocase of inner mitochondrial membrane 21): involved in, IEA; ISS
- NDUFAF1 (NADH:ubiquinone oxidoreductase complex assembly factor 1): involved in, IBA; IEA
- NDUFAF6 (NADH:ubiquinone oxidoreductase complex assembly factor 6): involved in, ISS; IBA; IEA
- TMEM126A (transmembrane protein 126A): involved in, IEA; ISS; IBA
- NDUFAF2 (NADH:ubiquinone oxidoreductase complex assembly factor 2): involved in, IBA
- NDUFAF7 (NADH:ubiquinone oxidoreductase complex assembly factor 7): involved in, IBA; IEA; ISS
- NDUFAF3 (NADH:ubiquinone oxidoreductase complex assembly factor 3): involved in, IEA; IBA
- NDUFS5 (NADH:ubiquinone oxidoreductase subunit S5): involved in, IBA; IEA
- NDUFAF5 (NADH:ubiquinone oxidoreductase complex assembly factor 5): involved in, IBA; IEA
- DMAC2 (distal membrane arm assembly component 2): involved in, ISS; IBA
- TMEM126B (transmembrane protein 126B): involved in, IBA
- FOXRED1 (FAD dependent oxidoreductase domain containing 1): involved in, ISS; IBA
- NDUFS4 (NADH:ubiquinone oxidoreductase subunit S4): involved in, ISS; IBA; IEA
- NDUFAF4 (NADH:ubiquinone oxidoreductase complex assembly factor 4): involved in, IEA; IBA

Genes annotated directly: involved in, IEA (7):
BCS1L DMAC1 ND5 NDUFAF8 NDUFC2 NUBPL TIMMDC1

Genes annotated directly: involved in, ISS (8):
MT-ND1, MT-ND5, NDUFA6, NDUFS2, NDUFS3, NDUFS7, NDUFS8, OXA1L

Genes annotated directly: involved in, ISS; IEA (7):
ECSIT LYRM2 ND2 ND4 ND6 NDUFS1 TMEM186
